# Breast_Nagaraja10_25genes_mir-30aKnockdown

Organism: Homo sapiens
Source: GeneSigDB
Tissue: Ovarian
Study organism: Human
Platform: Illumina HumanWG 6 V3
Source paper: PMID 20081105, Table51

Table 5. Top 25 mir-30a predicted target genes that were underexpressed in clear cell ovarian cancer and up-regulated after mir-30a knockdown

Genes (25):
ACVR1, ATXN1, AVEN, BNC1, CALD1, DACT1, DEXI, DSTYK, EXTL2, FKBP3, FRMD4A, GALNT1, GJA1, GSKIP, MARCKS, MBNL2, MXRA5, NT5E, NTNG1, P4HA2, PDE5A, S100PBP, SCAMP1, SEC23A, SSR3
